DNA Double-Strand Break Repair
Homo sapiens, Harmonizome dataset Reactome Pathways 2024

Link: https://reactome.org/PathwayBrowser/#/R-HSA-5693532
Set type: pathway
Association: protein-pathway associations from curated pathways
Measurement: association by literature curation

Genes (152):
ABL1, ABRAXAS1, APBB1, ATM, ATR, ATRIP, BABAM1, BABAM2, BAP1, BARD1, BAZ1B, BLM, BRCA1, BRCA2, BRCC3, BRIP1, CCNA1, CCNA2, CDK2, CHEK1, CHEK2, CLSPN, DCLRE1C, DNA2, EME1,
EME2, ERCC1, ERCC4, EXO1, EYA1, EYA2, EYA3, EYA4, FEN1, FIGNL1, FIRRM, GEN1, H2AX, H2BC1, H2BC11, H2BC12, H2BC12L, H2BC13, H2BC14, H2BC15, H2BC17, H2BC21, H2BC26, H2BC3, H2BC4,
H2BC5, H2BC9, H3-4, H4C1, HERC2, HUS1, KAT5, KDM4A, KDM4B, KPNA2, LIG3, LIG4, MAPK8, MDC1, MRE11, MUS81, NBN, NHEJ1, NSD2, PALB2, PARP1, PARP2, PAXIP1, PCNA, PIAS4,
POLD1, POLD2, POLD3, POLD4, POLE, POLE2, POLE3, POLE4, POLH, POLK, POLL, POLM, POLQ, PPP4C, PPP4R2, PPP5C, PRKDC, RAD1, RAD17, RAD50, RAD51, RAD51AP1, RAD51B, RAD51C, RAD51D,
RAD52, RAD9A, RAD9B, RBBP8, RFC1, RFC2, RFC3, RFC4, RFC5, RHNO1, RIF1, RMI1, RMI2, RNF168, RNF4, RNF8, RPA1, RPA2, RPA3, RPS27A, RTEL1, SEM1, SIRT6, SLX1A, SLX4,
SMARCA5, SPIDR, SUMO1, SUMO2, TDP1, TDP2, TIMELESS, TIPIN, TOP3A, TOPBP1, TP53, TP53BP1, UBA52, UBB, UBC, UBE2I, UBE2N, UBE2V2, UBXN1, UIMC1, WRN, XRCC1, XRCC2, XRCC3, XRCC4,
XRCC5, XRCC6
